Organism: Caenorhabditis elegans
Source: WormBase anatomy annotations

Genes expressed here (38):
- lst-5 (C2H2-type domain-containing protein): WBPaper00050572
- nlp-26 (Neuropeptide-Like Protein): WBPaper00059670
- egl-18 (Putative transcription factor egl-18): WBPaper00005609; WBPaper00006429
- plx-1 (Sema domain-containing protein): WBPaper00005257; WBPaper00025240
- cdf-1 (Cation diffusion facilitator family protein 1;Zinc transporter 1): WBPaper00005255
- let-765 (Protein strawberry notch homolog): WBPaper00036029
- ect-2 (Protein ECT2): WBPaper00026774
- egl-17 (uncharacterized protein): WBPaper00003045
- vang-1 (Vang-like protein): WBPaper00032129
- lin-25 (Protein lin-25): WBPaper00003330
- pop-1 (Protein pop-1): WBPaper00024693
- dep-1 (Receptor-type tyrosine-protein phosphatase dep-1): WBPaper00025197
- pig-1 (Maternal embryonic leucine zipper kinase): uncertain, WBPaper00027680
- cki-2 (Cyclin-dependent kinase inhibitor domain-containing protein): WBPaper00034720
- mir-61 (ncRNA): WBPaper00026909; WBPaper00032927
- ceh-20 (Homeobox protein ceh-20): WBPaper00028766
- lin-12 (lin-12/Notch intracellular domain): WBPaper00003203; WBPaper00002277
- daf-12 (Nuclear hormone receptor HR3;Nuclear hormone receptor family member daf-12): WBPaper00004181
- sys-1 (Beta-catenin homolog sys-1): WBPaper00032129
- sel-2 (Putative neurobeachin homolog): WBPaper00028987 | uncertain, WBPaper00005281
- alx-1 (Apoptosis-linked gene 2-interacting protein X 1): WBPaper00026869
- mab-5 (Homeobox protein mab-5): WBPaper00001798
- dab-1 (PID domain-containing protein): WBPaper00006219
- gon-4 (GON-4-like protein): uncertain, WBPaper00004450
- mom-2 (Protein mom-2): WBPaper00028436
- cwn-2 (Protein Wnt-2): WBPaper00028436
- eor-1 (C2H2-type domain-containing protein;Zinc finger protein): WBPaper00005344
- eor-2 (EOR-2): WBPaper00005344
- vav-1 (Protein vav;Protein vav-1): WBPaper00026909
- sur-2 (Mediator of RNA polymerase II transcription subunit 23): WBPaper00002286
- smp-1 (Sema domain-containing protein;Semaphorin-1A): WBPaper00025240
- pry-1 (Axin-like protein pry-1): uncertain, WBPaper00005278
- mir-84 (ncRNA): WBPaper00025025
- dre-1 (F-box domain-containing protein;F-box protein dre-1): WBPaper00029151
- sel-8 (Protein lag-3): uncertain, WBPaper00004207
- ddb-1 (DNA damage-binding protein 1): WBPaper00028868
- lin-36 (Protein lin-36): WBPaper00003632
- eps-8 (SAM domain-containing protein;SH3 domain-containing protein): WBPaper00027626

Structure: P7.pp
cell, posterior descendent of P7.p
Identifier: WBbt:0006984
Parent terms: is a post-embryonic cell
